# hereditary spastic paraplegia 78

Organism: Homo sapiens
Source: Alliance of Genome Resources disease annotations
Evidence codes: IAGP association of genotype and phenotype

A hereditary spastic paraplegia characterized predominantly by spasticity and muscle weakness of the lower limbs that has material basis in homozygous or compound heterozygous mutation in the ATP13A2 gene on chromosome 1p36.13.

Associated genes (1):
- ATP13A2 (ATPase cation transporting 13A2): implicated, IAGP

Identifier: DOID:0112348
Synonyms: AUTOSOMAL RECESSIVE SPASTIC PARAPLEGIA TYPE 78; spastic paraplegia 78 autosomal recessive; SPG78
Parent terms: is a autosomal recessive disease; is a hereditary spastic paraplegia
